Organism: Xenopus tropicalis
Source: Alliance of Genome Resources disease annotations
Evidence codes: IEA electronic annotation

Associated genes (1):
- timmdc1 (translocase of inner mitochondrial membrane domain containing 1): implicated via orthology, IEA based on TIMMDC1 (Hsa)

Disease: nuclear type mitochondrial complex I deficiency 31
A nuclear type mitochondrial complex I deficiency that has material basis in homozygous or compound heterozygous mutation in the TIMMDC1 gene on chromosome 3q13.33.
Identifier: DOID:0112071
Synonyms: MC1DN31; TIMMDC1-RELATED CONDITION
Parent terms: is a autosomal recessive disease; is a nuclear type mitochondrial complex I deficiency
